hsa-miR-548ah
Homo sapiens, Harmonizome dataset TargetScan Predicted Nonconserved microRNA Targets

Link: http://www.targetscan.org/cgi-bin/targetscan/vert_70/targetscan.cgi?mirg=hsa-miR-548ah
Set type: microRNA
Association: target gene-microRNA associations predicted using nonconserved miRNA seed sequences
Measurement: association by computational motif search

Genes (596):
AKR7L, NENF, MCF2L2, TYRP1, TMEM41B, EML1, GOLPH3, PCDHA1, HBS1L, CD36, DCTN6, CFDP1, SMIM13, AMELX, METTL21A, TBC1D8, PTDSS1, PRKCH, DNAJB9, UBE2D1, ACOX3, EPCIP, EXOSC5, SLITRK4, PPP1R1C,
MKRN1, MED7, SCAND3, COX7A2, CKAP2, NDNF, CNTLN, SLCO1C1, GKAP1, BMP2K, ST6GALNAC3, ABLIM2, SH3GL3, TAF7, PBLD, SLC9C1, MS4A14, SYNJ2, COMMD10, CCDC150, SH3BGRL2, NPHP1, NPY5R, CD5L, TMEM128,
POLR2F, GSTCD, RNF128, P2RY13, FLT1, MAGEB6, SP100, DSC3, FILIP1L, HMGB2, ASTN2, HPGDS, DIDO1, SOX17, BUB1, ABCB5, SHTN1, CD38, KRTAP4-7, PLPPR1, PDE5A, CETN2, ASB5, RNF180, NBR1,
KRT10, ACOT13, DZIP3, GRM1, DOCK7, OSMR, NAP1L2, TMPRSS11A, LHFPL6, BTBD1, APPL1, CYTIP, RNASE9, KLHL2, KBTBD12, AQP4, PDZD9, RAB8B, PRMT2, VPS29, ZNF543, TIPIN, REST, ZNF454, DDX21,
PIP5K1B, CCDC62, DISC1, ZNF426, MARK1, BPGM, SLC4A8, CHIT1, L3MBTL1, RIPOR2, EFR3A, CHCHD7, IL12A, PBXIP1, ANKRA2, PABIR2, CFAP44, MATN3, C1orf116, KCNK1, ZSCAN29, RBMX, FFAR4, GPN3, ALPK1,
PLCH1, LXN, ZNF850, ADK, SLC6A2, KDM3B, C15orf32, MPZL2, GLYATL2, OIP5, PIGK, ZFTRAF1, LMO3, CNGB3, ATF2, ANO5, C12orf75, CCDC40, PRR27, TNIK, MITD1, NEFH, PHTF2, AHI1, MYCT1,
ISOC1, RNF34, RHOT1, FPR2, LAMP3, TUBGCP3, CYP1B1, KGD4, ATG16L1, CMBL, MID2, ZNF879, AFAP1, TMEM71, SLC23A3, COL13A1, MZT1, MCTP2, ADO, SPSB4, SPTSSA, IFI44L, RBM12B, SUZ12, FZD8,
TMEM121B, VEZF1, XCL1, TIMMDC1, JRKL, XCL2, POU5F1B, ZNF559-ZNF177, CBX1, RMDN3, AKR7A2, CD300LG, RDX, DYNAP, TOX3, SNCAIP, RAD54B, PCK1, CISD2, ZNF177, TRIM6-TRIM34, HTN1, CLTC, ANKS1B, TRIM34,
TNFSF13B, C1orf56, NEDD4, LY75, SDHC, C1orf162, MAP1LC3B, NEXN, CLIC4, CCT8L2, RABL2B, HOXD13, POU5F1, HMCES, RABL2A, LOC100130705, KCNAB1, KCTD4, ZBTB34, TMEM255A, SENP8, CXCL5, SHQ1, ABCA3, DYNLT5,
WDR12, IRAK1BP1, SDC2, CLEC4A, CTSZ, ZNF519, SLC35A5, AVIL, KIF1B, TRPC5, ZNF502, C8orf48, CCNB1, CRB3, HLCS, TMEM243, FMNL2, ACTR2, CYP20A1, DTX4, CECR2, SCD, FBXL3, PREX2, COL4A5,
NKAPL, NARS1, PSMA8, TPD52, CLHC1, ATP10A, GOLPH3L, FADS1, CYP39A1, RBM7, SPRR1B, SERTM1, ITGAD, BZW1, HTR2A, CIC, CAP2, INIP, RBIS, ZNF229, USP25, ADD1, PDX1, VAV3, MAGI3,
LAMC1, SLC50A1, PHF20L1, DDX46, GRIP1, DGAT2, NPY1R, RIPOR3, DCDC2, HSFY2, HSFY1, PIWIL1, ZNF530, LAP3, TRIP13, USP34, NUDT4, HEPH, CASP6, IMPG2, XAF1, YPEL1, GOLGA7, WT1, OTUD4,
DOCK4, C5, PSME4, EYS, ATXN7, SEMA3A, SCN7A, TFPI2, HNRNPDL, FNBP4, MTRF1L, ERG28, CETN3, PLEKHA1, LIMS4, NCKAP5, HNRNPL, MCIDAS, SEPTIN8, F2RL2, SFRP2, PHOSPHO2-KLHL23, ADAM28, FCF1, TMEM213,
KLHL23, SAFB2, PAXBP1, ELAPOR1, ANXA2R, PRPS2, IREB2, HNMT, PARG, LIMS3, STARD4, PLS1, ZBTB1, CDIN1, RUFY1, BCL2L11, FAM241A, OCA2, LSS, PASK, HORMAD1, RAB40C, LYRM1, RBM12, GABPB1,
GABRG2, FZD2, RFX3, SEC23A, RGPD5, OTOGL, NAP1L4, SLC46A3, ATP6V1C2, ANXA4, SLC39A14, FAABTP, TRPS1, TRPV1, AMPH, ADAMTSL3, TCEA1, N4BP2L1, F9, ZFAT, C6orf136, PLD1, PDF, ITGA4, UPK1B,
SUDS3, HOXA13, ODF2, PDZK1, CXCL11, MAGEB2, EPHB1, SCN1A, HGD, COL3A1, ZNF837, SLC2A5, UTP23, ESCO1, LSM1, DCTN4, DCTN5, PACC1, GLG1, S100A11, ZDHHC21, DRC8, NSD2, CAPN10, ZCCHC4,
FGF23, SOWAHC, COPS3, CDH1, ADAMTS9, NHLRC3, TLR5, WDR11, XRRA1, PRCP, EXOC6, GCC2, RRAS2, RGPD8, RGPD6, LYPLA1, MOXD1, CLEC14A, TDRD6, RFX6, KCTD9, MEOX1, HCN1, GAD1, PGBD2,
MAB21L1, NAP1L5, FEZ2, DUOX1, CTAGE1, C18orf63, C9orf72, BIRC5, DENND1A, SPATS2, KIF23, EVI2A, NT5E, CARF, KRT71, C8orf33, NGEF, CBLL1, PLK4, SPHKAP, RGPD4, GLIPR1L1, OSBPL8, RPTOR, TRIM10,
PTGR3, TRRAP, SLC8A1, C17orf100, TRIM13, HCCS, ARIH2, CCL23, PIK3C2A, CDC42SE2, GDAP1, CABS1, WWC2, HFM1, ACTR10, GIN1, SLC4A7, HOGA1, LIPH, AGPAT5, CDR2, COBL, THAP1, MTMR7, SEC14L1,
ZIC5, FAM219B, FCRL4, LMBRD1, SH3KBP1, CLINT1, FMO5, FKBP14, CADM1, BTG1, PTPN13, IPO7, TSPAN13, GCA, TTLL1, CEP128, CYTL1, NDUFV3, SLC38A9, AKAP11, LARP7, UGP2, TTLL3, ADGRF5, GIMAP1,
DTL, PLBD1, CEBPD, PWWP2A, SASS6, IL36B, AKAP17A, FLG, DUSP6, DKK2, NOX1, MLLT11, PWWP3B, RPP30, ZFTA, NRG1, MAP4K5, NTRK3, CRISP1, RNLS, HS6ST3, RAP1B, CMAS, ANP32E, RAI14,
FER1L5, PCDH20, SLC25A27, GCOM1, SPP1, GLRA2, TRAPPC2, CAV1, KLF10, POLR2M, GBP6, MTHFR, CCR9, MAPK1, MAGEB18, NR2C2, PRDM2, SAMD8, EDNRB, CNNM4, COG8, PARPBP, STK32B, FKBP7, GYS2,
LMAN1, ATP8B4, SLC22A5, ATOH7, SLC22A2, ZNF737, EDRF1, SARAF, PLEKHM3, SPOCK1, SPOCK3, TRNAU1AP, SLC7A14, TCF7L2, ATP7A, TPRG1, ANGPTL7, SPATA12, MAN1A2, LRP4, RIMS4, CFAP47, TMEM68, YWHAZ, KDM5C,
STK35, FBXO9, FOXP1, PIAS2, WDR31, CEP44, MAML2, ZNF277, KNDC1, GJA3, NEU3, VWA5A, LAPTM4B, CMKLR2, PICALM, FBN1, LAMTOR3, ERCC4, PARP14, ANGPT2, MAGEB1
